# lymph vessel morphogenesis

Organism: Danio rerio
Source: FishEnrichr library Phenotype GeneRIF Predicted zscore
Set type: genes predicted for the term from their co-expression with genes already linked to it

Genes (103):
- mfng (MFNG O-fucosylpeptide 3-beta-N-acetylglucosaminyltransferase)
- rock2a (rho-associated, coiled-coil containing protein kinase 2a)
- fn1b (fibronectin 1b)
- angptl2b (angiopoietin like 2b)
- gna12a (G protein subunit alpha 12a)
- ltbp3 (latent transforming growth factor beta binding protein 3)
- slc3a2a (solute carrier family 3 member 2a)
- smad1 (SMAD family member 1)
- gfi1b (growth factor independent 1B transcriptional repressor)
- itgb1a (integrin subunit beta 1a)
- jun (Jun proto-oncogene, AP-1 transcription factor subunit)
- slc7a7 (solute carrier family 7 member 7)
- mmp14a (matrix metallopeptidase 14a (membrane-inserted))
- acvrl1 (activin A receptor like type 1)
- prkar1aa (protein kinase, cAMP-dependent, regulatory, type I, alpha (tissue specific extinguisher 1) a)
- plxnb2a.1 (plexin b2a, tandem duplicate 1)
- fn1a (fibronectin 1a)
- dpt (dermatopontin)
- meis1b (Meis homeobox 1 b)
- loxl3b (lysyl oxidase like 3b)
- tspan36 (tetraspanin 36)
- gas6 (growth arrest specific 6)
- ptges (prostaglandin E synthase)
- cyp26b1 (cytochrome P450 family 26 subfamily B member 1)
- myo1cb (myosin Ic, paralog b)
- myh11a (myosin, heavy chain 11a, smooth muscle)
- klf6a (KLF transcription factor 6a)
- mcamb (melanoma cell adhesion molecule b)
- apln (apelin)
- lama5 (laminin subunit alpha 5)
- mdka (midkine a)
- csf3a (colony stimulating factor 3 (granulocyte) a)
- fhl1b (four and a half LIM domains 1b)
- msna (moesin a)
- mmp14b (matrix metallopeptidase 14b (membrane-inserted))
- f10 (coagulation factor X)
- vclb (vinculin b)
- tgfb1b (transforming growth factor, beta 1b)
- timp2a (TIMP metallopeptidase inhibitor 2a)
- yap1 (Yes1 associated transcriptional regulator)
- anxa4 (annexin A4)
- grna (granulin a)
- ccdc80 (coiled-coil domain containing 80)
- trpv4 (transient receptor potential cation channel, subfamily V, member 4)
- flt4 (fms related receptor tyrosine kinase 4)
- svep1 (sushi, von Willebrand factor type A, EGF and pentraxin domain containing 1)
- ahr2 (aryl hydrocarbon receptor 2)
- wt1b (WT1 transcription factor b)
- cav1 (caveolin 1)
- mmp2 (matrix metallopeptidase 2)
- dlc (deltaC)
- mpeg1.1 (macrophage expressed 1, tandem duplicate 1)
- jdp2b (Jun dimerization protein 2b)
- piezo1 (piezo type mechanosensitive ion channel component 1 (Er blood group))
- cd2ap (CD2 associated protein)
- igf2b (insulin like growth factor 2b)
- trpv1 (transient receptor potential cation channel, subfamily V, member 1)
- tnfrsf1a (tumor necrosis factor receptor superfamily, member 1a)
- cbfb (core-binding factor subunit beta)
- hmox1a (heme oxygenase 1a)
- lpp (LIM domain containing preferred translocation partner in lipoma)
- zeb2a (zinc finger E-box binding homeobox 2a)
- col12a1b (collagen, type XII, alpha 1b)
- macf1a (microtubule actin crosslinking factor 1a)
- mmp15a (matrix metallopeptidase 15a)
- cxcl12a (C-X-C motif chemokine ligand 12a)
- atoh8 (atonal bHLH transcription factor 8)
- cyp1c1 (cytochrome P450, family 1, subfamily C, polypeptide 1)
- ctsk (cathepsin K)
- cnn2 (calponin 2)
- dusp6 (dual specificity phosphatase 6)
- ghrb (growth hormone receptor b)
- sele (selectin E)
- rbp4 (retinol binding protein 4, plasma)
- mvp (major vault protein)
- ccn2a (cellular communication network factor 2a)
- notch2 (notch receptor 2)
- itgav (integrin subunit alpha V)
- havcr1 (hepatitis A virus cellular receptor 1)
- socs3a (suppressor of cytokine signaling 3a)
- cxcl18b (chemokine (C-X-C motif) ligand 18b)
- fzd2 (frizzled class receptor 2)
- optn (optineurin)
- col1a1b (collagen, type I, alpha 1b)
- lyn (LYN proto-oncogene, Src family tyrosine kinase)
- angptl1a (angiopoietin like 1a)
- net1 (neuroepithelial cell transforming 1)
- ehd1b (EH domain containing 1b)
- myo18ab (myosin XVIIIA b)
- dysf (dysferlin, limb girdle muscular dystrophy 2B (autosomal recessive))
- pdgfrb (platelet-derived growth factor receptor, beta polypeptide)
- il6st (interleukin 6 cytokine family signal transduce)
- slc20a1b (solute carrier family 20 member 1b)
- egr1 (early growth response 1)
- urp1 (urotensin-related peptide 1)
- ccbe1 (collagen and calcium binding EGF domains 1)
- hspa12b (heat shock protein family A (Hsp70) member 12B)
- sdc2 (syndecan 2)
- creb3l2 (cAMP responsive element binding protein 3 like 2)
- tgfb3 (transforming growth factor, beta 3)
- krt8 (keratin 8)
- cavin1b (caveolae associated protein 1b)
- entpd1 (ectonucleoside triphosphate diphosphohydrolase 1)
